TG(18:2(9Z,12Z)/18:4(6Z,9Z,12Z,15Z)/20:2n6)
Homo sapiens, Harmonizome dataset HMDB Metabolites of Enzymes

Link: http://www.hmdb.ca/metabolites/HMDB52758
Set type: metabolite
Association: protein-metabolite associations by manual literature curation
Measurement: association by literature curation

Genes (34):
APOA1, APOA4, APOA5, APOB, APOC3, APOE, CD36, CEL, CES1, CETP, CPT1A, CPT1B, CPT2, DGAT1, DGAT2, LIPA, LIPC, LIPE, LIPF, LIPG, LPL, MGLL, MOGAT1, MOGAT2, MOGAT3,
MTTP, P4HB, PLB1, PNLIP, PNLIPRP1, PNLIPRP2, PNPLA3, PNPLA4, SLC27A1
